Organism: Rattus norvegicus
Source: Gene Ontology annotations
Aspect: biological process
Evidence codes: IBA biological aspect of ancestor; IEA electronic annotation; ISO sequence orthology

Genes annotated directly (4):
- Fcsk (fucose kinase): involved in, IEA; ISO
- Fpgt (fucose-1-phosphate guanylyltransferase): involved in, IBA; IEA; ISO
- Fuom (fucose mutarotase): involved in, IEA; ISO
- Slc35c1 (solute carrier family 35 member C1): involved in, ISO

GO term: GDP-L-fucose salvage
The formation of GDP-L-fucose from L-fucose, without de novo synthesis. L-fucose is phosphorylated by fucokinase and then converted by fucose-1-phosphate guanylyltransferase (EC:2.7.7.30).
Identifier: GO:0042352
Synonyms: GDP-L-fucose biosynthesis, salvage pathway; GDP-L-fucose biosynthetic process, salvage pathway
Parent terms: is a GDP-L-fucose biosynthetic process; is a metabolic compound salvage
